Organism: Canis lupus familiaris
Source: Gene Ontology annotations
Aspect: biological process
Evidence codes: IEA electronic annotation

Genes annotated directly: involved in, IEA (5):
CTNNA3, DSC2, DSG2, DSP, PKP2

GO term: bundle of His cell-Purkinje myocyte adhesion involved in cell communication
The attachment of a bundle of His cell to a Purkinje myocyte via adhesion molecules that results in the cells being juxtaposed so that they can communicate.
Identifier: GO:0086073
Parent terms: is a heterotypic cell-cell adhesion; is a cardiac muscle cell-cardiac muscle cell adhesion; part of bundle of His cell to Purkinje myocyte communication
